Smooth Muscle Cell (id:552)
Homo sapiens, Enrichr library HuBMAP ASCT plus B augmented w RNAseq Coexpression

Set type: marker genes of a cell type
Resource: https://hubmapconsortium.github.io/ccf-asct-reporter/

Genes (99):
PLAC9, C1QTNF7, CD248, ABCA8, SOD3, TAGLN, C1R, ELN, LIMS2, COL1A2, LUM, SGCD, CRISPLD2, COL5A3, THBS2, COL14A1, CPXM2, MYOCD, CNN1, OLFML1, ITGA8, CD34, C7, COX7A1, SLIT3,
LMOD1, ACVRL1, SYNPO2, RHOJ, MYH11, MFAP4, DES, IGFBP7, BGN, PAMR1, PDGFRB, EFEMP2, TMEM119, A2M, ECM2, RASL12, DPT, TNS1, ADAM33, SSC5D, C1S, TEK, HSPB7, LYVE1, ADAMTS2,
VSTM4, CLEC3B, ACTG2, ACTA2, DCN, FNDC1, ADH1B, C1QTNF5, MEDAG, HSPB6, ADGRL4, ITGA11, ABI3BP, SFRP4, ISLR, MYLK, ADAMTS5, CXCL12, FBLN5, LRRC32, SERPING1, FIBIN, PLVAP, MRGPRF, AQP1,
HSPB2-C11orf52, COL15A1, MXRA5, CLEC14A, FHL5, CCL21, VCAM1, COL6A3, ASPN, ANGPTL2, COL1A1, PDGFRA, PLN, PRRX1, LAMA2, AEBP1, FBLN2, PODN, FMOD, PRELP, MYL9, MGP, COL3A1, POSTN
